Gene set: Pulmonary arteriovenous malformation
Species: Homo sapiens
Database: Enrichr library Rare Diseases GeneRIF Gene Lists
Set type: genes associated with a disease
Resource: https://www.ncbi.nlm.nih.gov/gene/about-generif

Genes (19):
ACVRL1, ADAM17, BMPR2, CIAO3, ENG, EPHB2, F8, ITGB8, JUN, MAPK14, MGP, MIR210, PTPN14, SMAD1, SMAD4, SP1, SP3, TGFB1, VEGFA
